alpha-1,4-mannosyltransferase activity
Homo sapiens, Gene Ontology annotations

Catalysis of the transfer of a mannose residue to an oligosaccharide, forming an alpha-(1->4) linkage.

Identifier: GO:0051751
Parent terms: is a mannosyltransferase activity
Child terms with annotated genes: dol-P-Man:GlcN-acyl-PI alpha-1,4-mannosyltransferase activity (1)
Aspect: molecular function
Evidence codes: IEA electronic annotation

Genes annotated directly (1):
- PIGM (phosphatidylinositol glycan anchor biosynthesis class M): enables, IEA
